Organism: Homo sapiens
Source: Human Reference Atlas ASCT+B tables
Organ: prostate female
References: DOI: 10.1002/path.5751

Gene markers (3):
PLPPR4, PDGFRA, SLC14A1

Cell type: Periepithelial fibroblast, prostate female
Located in: stromal cell of female urethra
